# P11.ppa

Organism: Caenorhabditis elegans
Source: WormBase anatomy annotations

post-embryonic cell of pedigree P11.ppa, only present in male animals.

Genes expressed here (3):
- mab-5 (Homeobox protein mab-5): WBPaper00001798
- cog-1 (Homeobox domain-containing protein): WBPaper00005610
- lin-17 (Frizzled-4): WBPaper00002543; WBPaper00045644

Identifier: WBbt:0007823
Parent terms: is a male-specific; is a post-embryonic cell
